# abolished protein localization to P-bodies

Organism: Schizosaccharomyces pombe
Source: PomBase single-locus phenotype annotations

A cell phenotype observed in the vegetative growth phase of the life cycle in which the localization of a protein to P-bodies does not occur.

Genes whose perturbation gives this phenotype (2):
- dcp2 (mRNA-decapping complex catalytic subunit Dcp2): dcp2delta553-741 (partial_amino_acid_deletion, Not assayed or wild type, microscopy) PMID:22085934; dcp2delta244-741 (partial_amino_acid_deletion, Not assayed or wild type, microscopy) PMID:22085934; dcp2delta290-741 (partial_amino_acid_deletion, Not assayed or wild type, microscopy) PMID:22085934
- pdc2 (topoisomerase II-associated deadenylation-dependent mRNA-decapping factor): pdc2-delta308-754 (partial_amino_acid_deletion, Overexpression, microscopy) PMID:28031482

Identifier: FYPO:0006001
Synonyms: abolished protein localisation to P-bodies; abolished protein localization to cytoplasmic P-bodies; abolished protein localization to P-bodies during vegetative growth; abolished protein localization to P-body; protein localization to P-bodies abolished
Parent terms: is a abnormal protein localization during vegetative growth
